Organism: Homo sapiens
Source: Enrichr library Jensen DISEASES Curated 2025
Set type: genes associated with a disease
Resource: http://diseases.jensenlab.org/

Genes (9):
SLC16A1 GLUD1 HNF4A GCK HADH HNF1A KCNJ11 UCP2 ABCC8

Gene set: HYPERINSULINEMIC HYPOGLYCEMIA
